microRNA set: Stxbp2
Species: Mus musculus
Database: miEAA, miRTarBase mature

microRNAs (14):
mmu-miR-148a-3p, mmu-miR-148b-3p, mmu-miR-152-3p, mmu-miR-1933-3p, mmu-miR-1960, mmu-miR-3066-5p, mmu-miR-3097-3p, mmu-miR-329-3p, mmu-miR-362-3p, mmu-miR-434-3p, mmu-miR-453, mmu-miR-717, mmu-miR-7a-5p, mmu-miR-7b-5p
